microRNA set: Mylk4
Species: Mus musculus
Database: miEAA, miRTarBase mature

microRNAs (19):
- mmu-miR-1187
- mmu-miR-1198-5p
- mmu-miR-297a-5p
- mmu-miR-297b-5p
- mmu-miR-297c-5p
- mmu-miR-3089-5p
- mmu-miR-466a-5p
- mmu-miR-466d-5p
- mmu-miR-466e-5p
- mmu-miR-466i-5p
- mmu-miR-466k
- mmu-miR-466l-5p
- mmu-miR-466p-5p
- mmu-miR-511-3p
- mmu-miR-5121
- mmu-miR-574-5p
- mmu-miR-741-3p
- mmu-miR-743b-5p
- mmu-miR-804
